Dissociative disorder
Homo sapiens, DisGeNET, all sources

UMLS: C0012746
Class: Mental or Behavioral Dysfunction

Score below 0.1, mostly text-mined (6):
BDNF, COMT, FMR1, RHO, WNT1, CLDN1
